GO term: deubiquitinase activity
Species: Sus scrofa
Database: Gene Ontology annotations
Description: An isopeptidase activity that cleaves ubiquitin from a target protein to which it is conjugated.
Identifier: GO:0101005
Synonyms: ubiquitinyl hydrolase activity
Parent terms: is a ubiquitin-like protein peptidase activity
Child terms with annotated genes: cysteine-type deubiquitinase activity (89); K63-linked deubiquitinase activity (15); metal-dependent deubiquitinase activity (9); histone deubiquitinase activity (7); K11-linked deubiquitinase activity (1); K48-linked deubiquitinase activity (17)
Aspect: molecular function
Evidence codes: IBA biological aspect of ancestor; IEA electronic annotation

Genes annotated directly (1):
- DESI2 (desumoylating isopeptidase 2): enables, IBA

Genes annotated directly: enables, IEA (16):
USP47, EIF3F, USP44, ZRANB1, USP12, USP15, UCHL3, USP9X, USP25, USP48, USP5, OTUD5, USP7, JOSD1, USP46, STAMBP

Further genes annotated to more specific terms (79):
- USP43 (ubiquitin specific peptidase 43)
- USP24 (ubiquitin specific peptidase 24)
- USP45 (ubiquitin specific peptidase 45)
- STAMBPL1 (STAM binding protein like 1)
- USP39 (ubiquitin specific peptidase 39)
- ATXN3 (ataxin 3)
- USP35 (ubiquitin specific peptidase 35)
- USP3 (ubiquitin specific peptidase 3)
- CYLD (CYLD lysine 63 deubiquitinase)
- MINDY4B (MINDY family member 4B)
- USP28 (ubiquitin specific peptidase 28)
- USP11 (ubiquitin specific peptidase 11)
- USP10 (ubiquitin specific peptidase 10)
- A0A286ZRB2
- JOSD2 (Josephin domain containing 2)
- USP21 (ubiquitin specific peptidase 21)
- USP36 (ubiquitin specific peptidase 36)
- USP4 (ubiquitin specific peptidase 4)
- I3LMY9
- USP40 (ubiquitin specific peptidase 40)
- USP2 (ubiquitin specific peptidase 2)
- USP49 (ubiquitin specific peptidase 49)
- A0A287BGM8
- USP19 (ubiquitin specific peptidase 19)
- LOC100626328 (ubiquitin carboxyl-terminal hydrolase 17-like protein 6)
- TNFAIP3 (TNF alpha induced protein 3)
- A0A287BBW6
- A0A8W4FD34
- BAP1 (BRCA1 associated deubiquitinase 1)
- MINDY2 (MINDY lysine 48 deubiquitinase 2)
- USP8 (ubiquitin specific peptidase 8)
- MPND (MPN domain containing)
- USP22 (ubiquitin specific peptidase 22)
- LOC110258488 (ubiquitin carboxyl-terminal hydrolase 17-like protein 6)
- MINDY4 (MINDY lysine 48 deubiquitinase 4)
- F1RTE2
- OTUB1 (OTU deubiquitinase, ubiquitin aldehyde binding 1)
- USP53 (ubiquitin specific peptidase 53)
- OTUD1 (OTU deubiquitinase 1)
- USP32 (ubiquitin specific peptidase 32)
- ZUP1 (zinc finger containing ubiquitin peptidase 1)
- UCHL5 (ubiquitin C-terminal hydrolase L5)
- PSMD14 (proteasome 26S subunit, non-ATPase 14)
- USP38 (ubiquitin specific peptidase 38)
- COPS5 (COP9 signalosome subunit 5)
- UCHL1 (ubiquitin C-terminal hydrolase L1)
- USP54 (ubiquitin specific peptidase 54)
- MYSM1 (Myb like, SWIRM and MPN domains 1)
- BRCC3 (BRCA1/BRCA2-containing complex subunit 3)
- YOD1 (YOD1 deubiquitinase)
- OTUD3 (OTU deubiquitinase 3)
- LOC100515534 (ubiquitin carboxyl-terminal hydrolase 42)
- USP18 (ubiquitin specific peptidase 18)
- VCPIP1 (valosin containing protein interacting protein 1)
- USP20 (ubiquitin specific peptidase 20)
- USP51 (ubiquitin specific peptidase 51)
- OTUD6B (OTU deubiquitinase 6B)
- USP33 (ubiquitin specific peptidase 33)
- MINDY1 (MINDY lysine 48 deubiquitinase 1)
- USP16 (ubiquitin specific peptidase 16)
- USP34 (ubiquitin specific peptidase 34)
- OTUD6A (OTU deubiquitinase 6A)
- EIF3H (eukaryotic translation initiation factor 3 subunit H)
- USP31 (ubiquitin specific peptidase 31)
- I3LHI4
- USP13 (ubiquitin specific peptidase 13)
- USP50 (ubiquitin specific peptidase 50)
- USP37 (ubiquitin specific peptidase 37)
- ALG13 (ALG13 UDP-N-acetylglucosaminyltransferase subunit)
- USP14 (ubiquitin specific peptidase 14)
- OTUB2 (OTU deubiquitinase, ubiquitin aldehyde binding 2)
- USP1 (ubiquitin specific peptidase 1)
- OTUD4 (OTU deubiquitinase 4)
- MINDY3 (MINDY lysine 48 deubiquitinase 3)
- USP27X (ubiquitin specific peptidase 27 X-linked)
- OTULIN (OTU deubiquitinase with linear linkage specificity)
- OTUD7A (OTU deubiquitinase 7A)
- OTUD7B (OTU deubiquitinase 7B)
- USP30 (ubiquitin specific peptidase 30)
